Disease: myostatin-related muscle hypertrophy
Species: Danio rerio
Database: Alliance of Genome Resources disease annotations
Description: A muscle tissue disease characterized by increased muscle bulk and strength that has material basis in homozygous mutation in the MSTN gene on chromosome 2q32.2.
Identifier: DOID:0111072
Synonyms: MSLHP; MSTN-RELATED CONDITION; muscle hypertrophy syndrome
Parent terms: is a muscle tissue disease; is a Hypertrophy
Evidence codes: IEA electronic annotation

Associated genes (2):
- mstnb (myostatin b): implicated via orthology, IEA based on MSTN (Hsa), Mstn (Mmu)
- mstna (myostatin a): implicated via orthology, IEA based on MSTN (Hsa), Mstn (Mmu)
